Gene list: CUL3
Species: Homo sapiens
Database: Enrichr library Enrichr Submissions TF-Gene Coocurrence
Set type: genes that most often occur with a transcription factor in gene lists submitted by users
Resource: http://amp.pharm.mssm.edu/Enrichr

Genes (299):
ACLY, ACTB, ACTR2, ACTR3, ADNP, AGO2, ALDOA, ANK2, ANKRD11, APP, ARFGEF1, ARHGAP5, ARID1A, ARID1B, ARIH1, ARPC2, ASH1L, ATP1A1, ATP1B1, ATP2A2, ATP5F1A, ATP5F1C, ATRX, AURKB, BCL11A,
BCLAF1, BHLHE40, BIRC6, BZW1, CAB39, CAND1, CANX, CAPRIN1, CCT2, CCT4, CDC42, CDC73, CHD1, CHD2, CHD3, CHD4, CLTC, CNOT1, COLEC11, COPS2, COPS5, CREB1, CREBBP, CSDE1, CSE1L,
CSNK1A1, CSNK1E, CTCF, CTDSP2, CTNNB1, CUL1, DARS1, DDR2, DDX1, DDX17, DDX21, DDX3X, DDX5, DDX6, DHX15, DHX9, DICER1, DNAJA1, DNM1L, DNMT3A, DNPEP, DST, DYNC1H1, DYRK1A, EEF1A1,
EEF2, EIF3A, EIF4A2, EIF4G2, EIF5, EP300, EPRS1, ERBIN, ETF1, FBXO11, FBXW7, FLNB, FN1, FOXP1, FUBP1, FXR1, G3BP2, GAPDH, GDI2, GLS, GNAS, GPBP1, GPI, GRB2, GSK3B,
GSPT1, GTPBP4, HDAC2, HECTD1, HHAT, HIF1A, HMGB1, HNRNPA2B1, HNRNPA3, HNRNPC, HNRNPD, HNRNPH1, HNRNPK, HNRNPL, HNRNPM, HNRNPR, HNRNPU, HOOK1, HOOK2, HSP90AA1, HSP90AB1, HSP90B1, HSPA4, HSPA5, HSPA8,
HSPA9, HSPD1, HSPH1, HUWE1, IARS1, ILF2, INTS6, IPO7, IQGAP1, ITGB1, ITM2C, IVNS1ABP, KAT2B, KDM5B, KDM6B, KIF5B, KLC1, KMT2C, KMT2E, KMT5B, KPNA1, KPNB1, KTN1, LDHA, LRIG1,
LRPPRC, LUC7L3, MAPK1, MAT2A, MATR3, MBNL1, MCL1, MCM6, MDM2, MED13, MED13L, MRPS12, MRPS7, MTDH, MYC, MYH10, MYH9, MYO9B, NAA15, NAP1L1, NCKAP1, NCOA3, NCOA6, NCOR1, NF1,
NFIB, NIPBL, NPM1, NR3C1, NUAK1, NUCLEOLIN, OGT, PABPC1, PAFAH1B1, PARP1, PCM1, PDPK1, PDS5A, PICALM, PIK3R1, PITRM1, PKM, PKN1, POGZ, POLR1B, POLR1G, POLR2A, PPM1A, PPP1CB, PPP1R12A,
PPP2CA, PPP3CA, PRKACB, PRKAR1A, PRKCA, PRKDC, PRNP, PRRC2C, PSMA1, PSMA7, PSMC2, PSMD1, PSMD12, PSMD14, PSMD6, PTEN, PUM2, PXDN, RAB10, RAB1A, RAB2A, RAD21, RAD23B, RAI1, RANBP2,
RAP1B, RASA1, RB1, RB1CC1, RBM39, RFX7, RNF38, ROCK1, ROCK2, RTN4, SERBP1, SET, SETD5, SF3B1, SFPQ, SKP1, SLC38A2, SMAD4, SMARCA2, SMARCA4, SMARCA5, SMC1A, SMC3, SPAG9, SPAST,
SPTBN1, SRCAP, SRPK2, SRRM2, SRSF1, SRSF11, SRSF3, STAG2, STAT1, SUCLG2, SUMO1, SYNCRIP, TAB2, TAX1BP1, TBL1XR1, TCF4, TCF7L2, TCP1, TFRC, TNPO1, TNRC6B, TOP1, TOP2B, TPR, TRAF3,
TRIM33, TRIO, TRIP12, TUBB, UBC, UBE2D3, UBE3A, UBR5, UGP2, USP7, USP9X, VAPA, VCP, VPS35, WAC, WDFY3, WNK1, XPO1, XRCC5, YWHAB, YWHAE, YWHAG, YWHAQ, YWHAZ
